Organism: Homo sapiens
Source: miEAA, miRTarBase mature

microRNAs (2):
hsa-miR-100-5p hsa-miR-140-5p

microRNA set: KATNBL1
